Set: MP_ABNORMAL_AXON_EXTENSION
Species: Mus musculus
Database: MSigDB 2026.2.Mm, Mammalian Phenotype Ontology
Description: abnormality in the ability of an axon to exhibit long distance growth of a single axon process from a neuron cell body involved in cellular development
Exact source: MP:0003651

Members (72):
Arfgef1, Auts2, Avil, Basp1, Bax, Cdk14, Cdk5r1, Celf2, Chn1, Chst14, Cntf, Cpeb4, Dlx5, Dpysl3, Efhd1, Enpp2, Ephb2, Fezf1, Fgf13, Gap43, Gdap1, Gphn, Gpm6a, Hspa5, Kif20b,
Kif26a, Kif2a, Klf7, L1cam, Lepr, Litchi, Lrrk2, Map1b, Mapt, Megf8, Mesp2, Met, Mmp24, Musk, Ncald, Ncl, Nefh, Nfia, Ngef, Ngfr, Nmnat2, Nr4a3, Nrn1, Ntrk1, Ntrk2,
P2ry2, Pak4, Pax2, Pex10, Prokr2, Ptprs, Rhoq, Robo1, Rtn4, Rtn4r, Sema7a, Sh2d3c, Silc1, Srrm4, Stmn2, Syn3, Tbc1d24, Tecr, Thap1, Unc5d, Zbtb18, Zfyve26
